# H1-4K26 methyltransferase activity

Organism: Sus scrofa
Source: Gene Ontology annotations
Aspect: molecular function
Evidence codes: IEA electronic annotation

Catalysis of the reaction: S-adenosyl-L-methionine + histone H1-4 L-lysine (position 26) = S-adenosyl-L-homocysteine + histone H1-4 N6-methyl-L-lysine (position 26).

Genes annotated directly (1):
- EHMT2 (euchromatic histone lysine methyltransferase 2): enables, IEA

Identifier: GO:0140189
Parent terms: is a histone H1 methyltransferase activity
